Organism: Mus musculus
Source: miEAA, KEGG mature

microRNAs (143):
- mmu-miR-466m-5p
- mmu-miR-24-3p
- mmu-miR-1960
- mmu-miR-677-5p
- mmu-miR-466k
- mmu-miR-1192
- mmu-miR-340-5p
- mmu-miR-199a-5p
- mmu-miR-466q
- mmu-miR-466i-5p
- mmu-miR-338-5p
- mmu-miR-26b-5p
- mmu-miR-17-5p
- mmu-miR-3065-5p
- mmu-miR-467g
- mmu-miR-26a-5p
- mmu-miR-362-5p
- mmu-miR-203-5p
- mmu-miR-703
- mmu-miR-669m-3p
- mmu-miR-153-3p
- mmu-miR-466j
- mmu-miR-298-5p
- mmu-miR-764-5p
- mmu-miR-690
- mmu-miR-223-3p
- mmu-miR-324-3p
- mmu-miR-344e-3p
- mmu-miR-680
- mmu-miR-9-5p
- mmu-miR-425-5p
- mmu-miR-669m-5p
- mmu-miR-3097-5p
- mmu-miR-155-5p
- mmu-miR-148a-3p
- mmu-miR-669a-5p
- mmu-miR-15b-5p
- mmu-miR-301b-3p
- mmu-miR-8103
- mmu-miR-761
- mmu-miR-1942
- mmu-miR-203-3p
- mmu-miR-669f-5p
- mmu-miR-212-5p
- mmu-miR-126a-3p
- mmu-miR-124-3p
- mmu-miR-1968-5p
- mmu-miR-218-5p
- mmu-miR-181b-5p
- mmu-miR-2136
- mmu-miR-758-3p
- mmu-miR-30e-5p
- mmu-miR-19b-3p
- mmu-let-7e-5p
- mmu-miR-148b-3p
- mmu-miR-5104
- mmu-miR-467f
- mmu-miR-466d-5p
- mmu-miR-214-3p
- mmu-miR-669l-5p
- mmu-miR-384-3p
- mmu-miR-31-5p
- mmu-miR-210-3p
- mmu-miR-669b-5p
- mmu-miR-136-5p
- mmu-miR-742-3p
- mmu-miR-669p-5p
- mmu-miR-1190
- mmu-miR-7b-5p
- mmu-miR-466e-3p
- mmu-miR-466n-5p
- mmu-miR-222-3p
- mmu-miR-205-5p
- mmu-miR-1902
- mmu-miR-466n-3p
- mmu-miR-3108-5p
- mmu-miR-15a-5p
- mmu-miR-466f-3p
- mmu-let-7b-5p
- mmu-miR-188-5p
- mmu-miR-692
- mmu-miR-200a-3p
- mmu-miR-669f-3p
- mmu-miR-883a-5p
- mmu-miR-149-5p
- mmu-miR-466h-5p
- mmu-miR-320-3p
- mmu-miR-434-3p
- mmu-miR-882
- mmu-miR-466a-3p
- mmu-miR-669c-3p
- mmu-miR-5098
- mmu-miR-181c-5p
- mmu-miR-497a-5p
- mmu-miR-185-5p
- mmu-miR-686
- mmu-miR-1943-5p
- mmu-miR-34b-5p
- mmu-miR-152-3p
- mmu-miR-1930-5p
- mmu-miR-1907
- mmu-miR-206-3p
- mmu-miR-34a-5p
- mmu-miR-343
- mmu-miR-3067-5p
- mmu-miR-1894-5p
- mmu-miR-337-3p
- mmu-miR-1306-5p
- mmu-miR-190a-5p
- mmu-miR-664-3p
- mmu-miR-181a-5p
- mmu-miR-449a-5p
- mmu-miR-3078-5p
- mmu-miR-297b-3p
- mmu-miR-5120
- mmu-miR-344d-3p
- mmu-miR-666-3p
- mmu-miR-410-3p
- mmu-miR-129-5p
- mmu-miR-1906
- mmu-miR-322-5p
- mmu-miR-362-3p
- mmu-miR-466l-5p
- mmu-miR-3572-3p
- mmu-miR-1892
- mmu-miR-802-5p
- mmu-miR-495-3p
- mmu-miR-491-5p
- mmu-miR-709
- mmu-miR-3473a
- mmu-miR-329-3p
- mmu-miR-409-5p
- mmu-miR-466d-3p
- mmu-miR-712-5p
- mmu-miR-16-5p
- mmu-miR-195a-5p
- mmu-miR-706
- mmu-miR-1a-3p
- mmu-miR-883b-5p
- mmu-miR-466f
- mmu-miR-181d-5p
- mmu-miR-1954
- mmu-miR-3071-5p

microRNA set: Arrhythmogenic right ventricular cardiomyopathy
